Organism: Saccharomyces cerevisiae
Source: YeastEnrichr library GO Biological Process 2018
Set type: genes annotated to a Gene Ontology biological process

Genes (10):
- CDC45 (DNA replication initiation factor CDC45)
- CDC7 (serine/threonine protein kinase CDC7)
- CDC9 (DNA ligase (ATP) CDC9)
- MCM2 (MCM DNA helicase complex subunit MCM2)
- MCM3 (MCM DNA helicase complex subunit MCM3)
- POL1 (DNA-directed DNA polymerase alpha catalytic subunit POL1)
- PSF1 (DNA replication protein PSF1)
- RAD27 (multifunctional nuclease RAD27)
- SLD2 (Sld2p)
- YEN1 (crossover junction endodeoxyribonuclease)

Set: mitotic DNA replication (GO:1902969)
